Set: ARMC8
Species: Homo sapiens
Database: Enrichr library BioPlex 2017
Set type: proteins that physically interact with the named protein or belong to its complex
Resource: http://bioplex.hms.harvard.edu/

Genes (36):
- MMP7 (matrix metallopeptidase 7)
- INSL6 (insulin like 6)
- NDUFS6 (NADH:ubiquinone oxidoreductase subunit S6)
- HLA-DPB1 (major histocompatibility complex, class II, DP beta 1)
- LILRB4 (leukocyte immunoglobulin like receptor B4)
- CRIPTO (cripto, EGF-CFC family member)
- MRPL4 (mitochondrial ribosomal protein L4)
- JPH4 (junctophilin 4)
- MRPS24 (mitochondrial ribosomal protein S24)
- NKAP (NFKB activating protein)
- LCA5 (lebercilin LCA5)
- IKZF1 (IKAROS family zinc finger 1)
- MPP2 (MAGUK p55 scaffold protein 2)
- PRG2 (proteoglycan 2, pro eosinophil major basic protein)
- MRPL39 (mitochondrial ribosomal protein L39)
- PRICKLE3 (prickle planar cell polarity protein 3)
- SFRP2 (secreted frizzled related protein 2)
- SPINK7 (serine peptidase inhibitor Kazal type 7)
- PRG3 (proteoglycan 3, pro eosinophil major basic protein 2)
- TLE4 (TLE family member 4, transcriptional corepressor)
- MRPL38 (mitochondrial ribosomal protein L38)
- CDK5RAP1 (CDK5RAP1 mitochondrial tRNA methylthiotransferase)
- TIGD5 (tigger transposable element derived 5)
- RMND5A (required for meiotic nuclear division 5 homolog A)
- ANGPTL4 (angiopoietin like 4)
- CCDC120 (coiled-coil domain containing 120)
- CUTA (cutA divalent cation tolerance homolog)
- GPS2 (G protein pathway suppressor 2)
- ARHGAP22 (Rho GTPase activating protein 22)
- BMP1 (bone morphogenetic protein 1)
- NFATC1 (nuclear factor of activated T cells 1)
- HAPLN3 (hyaluronan and proteoglycan link protein 3)
- PIGT (phosphatidylinositol glycan anchor biosynthesis class T)
- ADCYAP1 (adenylate cyclase activating polypeptide 1)
- NCKIPSD (NCK interacting protein with SH3 domain)
- GDNF (glial cell derived neurotrophic factor)
